GO term: axon
Species: Rattus norvegicus
Database: Gene Ontology annotations
Description: The long process of a neuron that conducts nerve impulses, usually away from the cell body to the terminals and varicosities, which are sites of storage and release of neurotransmitter.
Identifier: GO:0030424
Parent terms: is a neuron projection
Child terms with annotated genes: axon hillock (10); C-fiber (5); cerebellar mossy fiber (9); climbing fiber (2); axon collateral (1); main axon (101); axonal spine (4); hippocampal mossy fiber (7); distal axon (458); axon cytoplasm (76); pericellular basket (3); pinceau fiber (1); parallel fiber (3)
Aspect: cellular component
Further genes annotated only to more specific terms: 350
Evidence codes: IBA biological aspect of ancestor; IDA direct assay; IEA electronic annotation; IMP mutant phenotype; ISO sequence orthology; ISS sequence or structural similarity; NAS non-traceable author statement

Genes annotated directly (277):
- L1cam: is active in, IBA | located in, IDA PMID:18299352; IDA PMID:22473424; IEA; ISO
- Slc8a2: is active in, IBA | located in, IDA (part of skin epidermis; part of dorsal root ganglion; part of sensory neuron of dorsal root ganglion) PMID:21118538; IDA (part of trigeminal ganglion; part of neuron) PMID:23628073; IEA
- Sirt1: located in, IDA PMID:23475611
- Slit2: located in, IDA PMID:26738857
- Ulk1 (unc-51 like autophagy activating kinase 1): located in, IDA PMID:25040536
- Hspb1: located in, IDA PMID:22617993
- Rgs7bp: located in, IDA PMID:18248908
- Casr: located in, IDA PMID:22517767
- Chrna7: is active in, IBA | located in, IDA PMID:12077196; IDA PMID:12645078
- Pdgfra: located in, IDA PMID:19909480
- Scn8a: is active in, IBA | located in, IDA (part of skin epidermis; part of dorsal root ganglion; part of sensory neuron of dorsal root ganglion) PMID:21118538; IEA
- Ank3: located in, IDA PMID:17709431; IEA; ISO
- Slc38a2: located in, IDA PMID:15561425
- Prph: is active in, IBA | located in, IEA; ISO
- Lrrk2: located in, IDA PMID:17114044; IDA PMID:17120249; IEA; ISO
- Klc1 (kinesin light chain 1): located in, IDA PMID:15935053; ISO
- Trpa1: located in, IDA PMID:18514429
- Epha5: located in, IDA PMID:7748564; IEA
- Tnfrsf1a: located in, IDA PMID:11240015
- Nf1: located in, IDA PMID:11356864; IDA PMID:1550670; ISO
- Optn: located in, IDA PMID:28761318
- Lsm1: located in, IDA PMID:19188494
- Atg5: located in, IDA PMID:25040536
- Npy1r: located in, IDA PMID:11891789
- Stxbp1: located in, IDA PMID:15869823; ISO
- Oprm1: located in, ISS; IEA
- Mtmr2: located in, IDA PMID:20410104
- Slc8a1: is active in, IBA | located in, IDA (part of trigeminal ganglion; part of neuron) PMID:23628073; IEA
- Adcy10: located in, IDA PMID:16964251; IDA PMID:22649251
- Vstm5: is active in, IBA | located in, ISS; IEA; ISO
- Map1a: located in, IDA (part of sensory neuron of dorsal root ganglion) PMID:28426968; IDA PMID:28521134; IDA (part of spinal cord mantle layer; existence overlaps spinal cord development) PMID:9627185
- Vim: is active in, IBA | located in, IDA PMID:18431495; IEA; ISO
- Ache: located in, IDA PMID:1133098
- Igf2bp1: located in, IDA PMID:12716932; IEA
- Nefh: is active in, IBA | located in, IDA PMID:21119615; IDA PMID:7507064; IEA; ISO
- Pum1: located in, IDA PMID:31606248
- Ptpn5: located in, IDA PMID:7869116
- Dcx: located in, IDA PMID:22649224
- Nrp1: is active in, IBA | located in, IDA PMID:22473424; IDA PMID:9288754; IEA; ISO
- Stau2: located in, IDA PMID:16809002
- Pygb: located in, IDA PMID:17239832
- Cdk5r1: located in, IDA PMID:8846918
- Sptbn4: located in, IDA PMID:17709431; IEA; ISO
- Ppt1: located in, ISO; ISS PMID:8895569
- Ywhae: located in, IDA PMID:17202468
- Atp1a3: located in, IDA PMID:12617948; ISO
- Actb: is active in, IBA | located in, IDA PMID:12504890
- Nrcam (neuronal cell adhesion molecule): is active in, IBA | located in, IDA PMID:17709431; IEA; ISO
- Rab3a: is active in, IBA | located in, IDA (part of hippocampal neuron) PMID:16141272; IEA
- Hcn3: is active in, IBA | located in, IDA PMID:14991560
- Srcin1: located in, IDA PMID:18662323; IEA
- Atcay: located in, IDA PMID:19861499; IEA
- Itga2: located in, IDA PMID:15501602
- Drd5 (dopamine receptor D5): located in, IDA PMID:16175554
- Mapt: is active in, IBA | located in, IDA PMID:15623521; IDA PMID:24595328; IDA PMID:28521134; IDA PMID:28785724; 3 more
- Eif4g2: located in, IDA PMID:23616526
- Gsk3b: is active in, IBA | located in, IDA PMID:15652487
- Creb1: located in, IDA PMID:18193038
- Park7: located in, IDA PMID:15673657
- Th: is active in, IBA | located in, IDA PMID:14681933; IEA; ISO
- Ptk2b: located in, IDA PMID:15128873
- Gfra1 (GDNF family receptor alpha 1): located in, IDA PMID:16841166
- Map4: is active in, IBA | located in, IDA (part of sensory neuron of dorsal root ganglion) PMID:28426968
- Stat4: located in, IDA PMID:14642652
- Sdc3: located in, IDA PMID:11356864
- Eif2b2: located in, IDA PMID:23616526
- Map2k4: located in, IDA PMID:9714150
- Caly: located in, IDA PMID:29949458
- Ntsr1: located in, IDA PMID:8876464
- Slc1a1: located in, IDA (part of hippocampal neuron; part of CA1 field of hippocampus; part of asymmetric synapse; part of hippocampal neuron; part of CA3 field of hippocampus) PMID:10701825
- Myo5a: located in, IDA PMID:11977091
- Syn1: is active in, ISO | located in, IEA; ISO
- Mapk1: located in, IDA PMID:9714150
- Pafah1b1: located in, IDA PMID:17202468
- Adra2c: located in, IDA PMID:15207357
- Ar: located in, IDA PMID:12865346
- Nmnat3: located in, IDA PMID:24136224
- Grm7: located in, IDA PMID:9300765
- Serpinf1: located in, IDA PMID:10411342
- Ptprz1: located in, IDA PMID:15708477
- Prkn (parkin RBR E3 ubiquitin protein ligase): located in, IDA PMID:28761318
- Kcnip3: located in, IDA PMID:12654510
- Drd2: located in, IDA PMID:12965226; IEA; ISO
- Ca2: located in, IDA PMID:3110266
- Kcnc4: located in, IDA PMID:22473424
- Itpr2: located in, IDA PMID:17091480
- Drd1: located in, IDA PMID:17576511
- Kcna4: is active in, IBA | located in, IDA PMID:8361540; IEA
- Palld (palladin, cytoskeletal associated protein): located in, IDA PMID:11438925; IDA PMID:11553711; IDA PMID:12932445; IEA
- Mapk8: located in, IDA PMID:9714150; ISO
- Slc5a7: is active in, IBA | located in, IDA PMID:11904763; IEA
- Rhoa: located in, IDA PMID:18554585; IDA PMID:26738857
- Slc8a3: is active in, IBA | located in, IDA (part of trigeminal ganglion; part of neuron) PMID:23628073; IEA
- Cst3: located in, IDA PMID:14738488
- Zfp804a: located in, IDA (part of cerebral cortex neuron) PMID:27837918
- Kcnk2: located in, IDA PMID:10790857; IEA
- Pgr: located in, IDA PMID:18720413
- Grik4: located in, IDA PMID:15844209
- Shh: located in, IDA PMID:21182949
- Htr3b: located in, IDA PMID:17650111
- Fmr1: located in, IDA PMID:16809002; IEA; ISO
- Kif3c: located in, IDA PMID:9487132
- Kcnc2: located in, IDA PMID:7643197; IEA; ISO
- Adora2a: located in, IDA PMID:16952160
- Nrtn (neurturin): located in, IDA PMID:16841166
- Gc: located in, IDA PMID:19034485
- Dscam: is active in, IBA | located in, ISS; IEA; ISO
- Scn2a: is active in, IBA | located in, IDA PMID:22473424; ISO
- Grik2: located in, IDA PMID:15844209
- Adrb2: located in, IDA PMID:15682824
- Omp: is active in, IBA | located in, IDA PMID:32603211; ISO
- Dtnbp1: located in, IDA PMID:20531346; ISS; ISO
- Rab5a: is active in, IBA | located in, IDA (part of hippocampal neuron) PMID:8043272; IDA PMID:8043272
- Drd4: located in, IDA PMID:10819901
- Ntrk1: is active in, IBA | located in, IDA PMID:11134589; IEA; ISO
- Ptprs: located in, ISS; IEA
- Ntrk2: is active in, IBA | located in, IDA PMID:17079678; IDA PMID:21775604; IEA
- Crhr2: located in, IDA PMID:16820012
- Kcnab1 (potassium voltage-gated channel subfamily A regulatory beta subunit 1): located in, IDA PMID:8756417
- Nectin3: located in, IDA PMID:16801389
- Cntnap3 (contactin associated protein family member 3): is active in, IEA; ISO
- Tubb3: located in, IDA PMID:12368262; IEA; ISO
- Impa1: located in, IDA PMID:20118926
- Map1lc3b: located in, IDA PMID:7908909
- Rxra: located in, IDA PMID:16782282
- Canx: located in, IDA PMID:9671265
- Cntnap1: located in, IDA PMID:9292722
- Bdnf: located in, IDA PMID:11050383; ISO
- Hcn2: is active in, IBA | located in, IDA PMID:18668683
- Hcfc1: located in, IDA PMID:22383875
- Borcs5: is active in, IEA; ISO
- Fez1: is active in, IBA | located in, IDA PMID:17173861; IDA PMID:19199094
- Kif1a: is active in, IBA | located in, IDA PMID:12522103; IDA PMID:23776493; IMP PMID:29166604; IEA
- Sphk1: located in, IDA PMID:17325039
- Grik3: located in, IDA PMID:15844209
- Cadm2: located in, IDA PMID:17967169
- Map7d2: located in, IDA PMID:30784582; IEA
- Kif5a: located in, IDA PMID:17202468
- Cacna1c: located in, IDA PMID:22473424
- Casp6: located in, IDA PMID:25898930
- Nefm: is active in, IBA | located in, IDA PMID:19563171; IDA PMID:20118926; IEA; ISO
- Ucn3: located in, IDA PMID:11826127
- Dbh: located in, IDA PMID:15380000
- Als2: located in, IDA PMID:15033976; IDA PMID:16802292
- Hcn1: is active in, IBA | located in, IDA PMID:17439493; IEA; ISO
- Gnb3: located in, ISS
- Cbl: located in, IDA PMID:15128873
- Map9: located in, IDA (part of sensory neuron of dorsal root ganglion) PMID:28426968
- Ntm: located in, IDA PMID:11984841
- Calb1: located in, IDA PMID:11724816; IEA; ISO
- Adgrl1 (adhesion G protein-coupled receptor L1): is active in, IBA | located in, IEA
- Mapk8ip3: located in, IDA PMID:21775604; IDA PMID:23576431; IEA; ISO
- Hmbs: located in, IDA PMID:11202056
- Pclo: is active in, IBA | located in, IDA PMID:11182086
- Map6: is active in, IBA | located in, IDA PMID:28521134; IEA
- Ireb2: located in, IDA PMID:12111837
- Il1r1: located in, IDA PMID:19732182
- Pnmt: located in, IDA PMID:19651110
- Comt: is active in, IBA | located in, IDA PMID:21846718
- Chrna10: located in, IDA PMID:12401316
- Bace1 (beta-secretase 1): located in, IDA PMID:26552445; IEA; ISO
- Mt3: located in, IDA PMID:8911664
- Dcc: located in, IDA PMID:12840034; IDA PMID:22473424; ISO
- Dvl1: located in, IDA PMID:15608632; IEA; ISO
- Adnp: located in, IDA PMID:18072088
- Nectin1: located in, IDA PMID:16801389
- Hpca: located in, IDA PMID:7789406
- Scn3a: is active in, IBA | located in, IDA PMID:16966585
- Ucn: located in, IDA PMID:12379245
- Ldlrap1: located in, IDA PMID:17727637
- Camk2a: is active in, IBA | located in, IDA PMID:12176168
- Grm2: located in, IDA PMID:15993439; IDA (part of cerebral cortex) PMID:28392297
- Aldoc: located in, IDA PMID:19003905
- Cntf: is active in, IBA | located in, IDA PMID:12849744
- Cib1: is active in, IBA | located in, IDA PMID:16257512
- Gper1: located in, IDA PMID:22919059; IEA
- Adgrl3: is active in, IBA | located in, ISS; IEA; ISO
- Map1b: located in, IDA (part of white matter) PMID:10640627; IDA (part of sensory neuron of dorsal root ganglion) PMID:28426968; IDA PMID:28521134; IDA PMID:7908909
- Phb2: located in, IDA PMID:23568660
- Katna1: located in, IDA PMID:15944385; ISO
- Cabp1: located in, IDA PMID:12860411
- Scn9a: is active in, IBA | located in, IDA (part of skin epidermis; part of dorsal root ganglion; part of sensory neuron of dorsal root ganglion) PMID:21118538; IEA
- Pcp4: located in, IDA PMID:10556647
- Dhx36: located in, IDA PMID:23651854; IEA
- Hdac6: located in, IDA PMID:22937007; IEA; ISO
- Nsf: located in, IDA PMID:16795052
- Hspa8: located in, IDA PMID:9878698
- Sigmar1: located in, IDA PMID:20223280
- App: is active in, ISO | located in, IDA PMID:8987743; ISS; ISO
- Nefl: is active in, IBA | located in, IDA PMID:8737171; IEA; ISO
- Snap25: located in, IDA PMID:10712642; ISO
- Ppfia1: located in, IDA PMID:12522103
- Kif3b: located in, IDA PMID:9487132
- Cryab: located in, IDA PMID:22617993
- Calca: located in, IDA PMID:11836000; IDA PMID:15535136; ISO
- Pawr (pro-apoptotic WT1 regulator): located in, IDA PMID:19859967
- Nlgn2: is active in, IEA; ISO
- Tgfb1: located in, IDA PMID:15214860
- Rufy3: is active in, IBA | located in, ISS
- Penk: located in, IDA PMID:23912034
- Slc18a2: located in, IDA PMID:16301178; IEA
- Slc18a3 (solute carrier family 18 member A3): located in, IDA PMID:19374941
- Bcan: located in, IDA PMID:17709431
- Cdk5: located in, IDA PMID:8846918; ISO
- Sri: located in, IDA PMID:10188938
- Dclk1 (doublecortin-like kinase 1): located in, IDA PMID:23001563
- Mtpn: located in, IDA PMID:12419325
- Scn11a: is active in, IBA; ISO | located in, IDA (part of skin epidermis; part of dorsal root ganglion; part of sensory neuron of dorsal root ganglion) PMID:21118538; IEA; ISO
- Igf1r: is active in, IBA | located in, IDA PMID:23349896
- Rtn4rl2: located in, IDA PMID:15673660; IEA
- Nfasc: is active in, IBA | located in, IDA PMID:22649224; ISO
- Kcnb1: is active in, IBA | located in, IDA PMID:19014551; IDA PMID:22648171; IEA
- Ilk: located in, IDA PMID:17490631
- Nrgn: located in, IDA PMID:10700012
- Txnrd2: located in, IDA PMID:20620191
- Kcnh1: located in, IDA PMID:24495567; IEA
- Pak1: located in, IDA PMID:17687038; ISO
- Sema3a: is active in, IBA | located in, IDA PMID:15866045
- Cck: is active in, IBA | located in, ISO; ISS PMID:15152034
- P2rx4: located in, IDA PMID:15476696
- Txn1 (thioredoxin 1): located in, IDA PMID:20620191
- Ccn3: located in, IDA PMID:19286457
- Syt11: is active in, IBA | located in, IDA (part of hippocampal neuron) PMID:22960622; IDA (part of neuron; part of dorsal root ganglion) PMID:26589353; IEA
- Calcr: is active in, IBA | located in, IDA PMID:15571671
- Scn10a: is active in, IBA | located in, IDA (part of skin epidermis; part of dorsal root ganglion; part of sensory neuron of dorsal root ganglion) PMID:21118538; IEA; ISO
- Llgl1: colocalizes with, IDA PMID:21856246 | located in, IEA
- Htr3a: located in, IDA PMID:17650111
- Syt4 (synaptotagmin 4): is active in, IBA | located in, IMP PMID:29166604; IEA; ISO
- Tph2: located in, IDA PMID:21052985
- Ager: located in, IDA PMID:7592757
- Rab5al1: is active in, IBA | located in, IDA (part of hippocampal neuron) PMID:8043272; IDA PMID:8043272
- Tnfrsf1b (TNF receptor superfamily member 1B): located in, IDA PMID:11240015
- Maf1: located in, IDA PMID:20417281
- Src: located in, IDA PMID:12655602
- Smurf1: located in, IDA PMID:17728459
- Disc1: located in, IDA PMID:17202468
- Robo1: is active in, IBA | located in, IDA PMID:18986510; IDA PMID:26738857; IEA
- Syt1 (synaptotagmin 1): is active in, IBA | located in, IEA; ISO
- Kcnab2: located in, IDA PMID:21357749; IEA; ISO
- Dicer1: located in, IDA PMID:16723529
- Prkaa2: located in, IMP (part of hippocampal neuron) PMID:25788287; IEA; ISO
- Epha4: located in, NAS (part of cortical intermediate zone) PMID:12383247; ISS; IEA; ISO
- Vps16: located in, IDA PMID:14732470
- Grik5: located in, IDA PMID:15844209
- Dnm3: located in, IDA PMID:17880892
- Crcp: located in, IDA PMID:12895509
- Grm1: located in, IDA PMID:11530226
- Gabrd: located in, ISO | part of, IEA
- Ret: is active in, IBA | located in, IDA PMID:20877310
- Reln: located in, IDA PMID:16420448
- Dync1h1: located in, IDA PMID:1387878
- Spg11: is active in, IBA | located in, IEA; ISO
- Adcy9 (adenylate cyclase 9): located in, IDA PMID:11391406
- Rapgef4: located in, IDA PMID:19734897
- Stat1: located in, IDA PMID:14642652
- Katnb1 (katanin regulatory subunit B1): located in, IDA PMID:15944385; IEA; ISO
- Gsto1: located in, IDA PMID:11311527
- Htt: is active in, IBA | located in, IDA PMID:22355657; IEA; ISO
- Atp7a: located in, IDA PMID:15634787; IEA
- Dtna: located in, IDA PMID:11053293
- Gria2: located in, IDA PMID:16157387
- Atg7: located in, IDA PMID:25040536
- Anxa3: located in, IDA PMID:8725344
- Gdi1: located in, IDA PMID:9620768
- Map2k1: located in, IDA PMID:9714150
- Spta1: located in, IDA PMID:11684331
- Lrp8: located in, IDA PMID:10867025
- Palm: located in, IDA PMID:16847661; IEA
- Rap1gap: located in, IDA PMID:20877310
- Ddc: located in, IDA PMID:19589383
- Nog: located in, IDA PMID:21447372
- Afdn: located in, IDA PMID:18181141
- Grm3: located in, IDA (part of cerebral cortex) PMID:28392297; IEA; ISO
- Ndel1: located in, IDA PMID:18431495; ISO
- Dmd: located in, IDA PMID:9858364
- Kcnj6: located in, IDA PMID:15305864
- Prkaa1: located in, IMP (part of hippocampal neuron) PMID:25788287; IEA; ISO

Genes annotated directly: located in, IEA; ISO (47):
- Adam21 (ADAM metallopeptidase domain 21)
- Ap3d1 (adaptor related protein complex 3 subunit delta 1)
- Aqp1 (aquaporin 1)
- Arl8b (ARF like GTPase 8B)
- Atoh7 (atonal bHLH transcription factor 7)
- Cnr1 (cannabinoid receptor 1)
- Coro1a (coronin 1A)
- Ctnna2 (catenin alpha 2)
- Dst (dystonin)
- Elavl4 (ELAV like RNA binding protein 4)
- Ephb1 (Eph receptor B1)
- Ephb2 (Eph receptor B2)
- Evx1 (even-skipped homeobox 1)
- Fkbp15 (FKBP prolyl isomerase family member 15)
- Fxr1 (FMR1 autosomal homolog 1)
- Fzd3 (frizzled class receptor 3)
- Gap43 (growth associated protein 43)
- Ighmbp2 (immunoglobulin mu DNA binding protein 2)
- Igsf9 (immunoglobulin superfamily, member 9)
- Inpp5f (inositol polyphosphate-5-phosphatase F)
- Irx3 (iroquois homeobox 3)
- Kcna1 (potassium voltage-gated channel subfamily A member 1)
- Kcna2 (potassium voltage-gated channel subfamily A member 2)
- Lpar3 (lysophosphatidic acid receptor 3)
- Maco1 (macoilin 1)
- Mapk8ip1 (mitogen-activated protein kinase 8 interacting protein 1)
- Mul1 (mitochondrial E3 ubiquitin protein ligase 1)
- Mycbp2 (MYC binding protein 2)
- Myh14 (myosin heavy chain 14)
- Ncam2 (neural cell adhesion molecule 2)
- Pink1 (PTEN induced kinase 1)
- Plxnd1 (plexin D1)
- Prickle2 (prickle planar cell polarity protein 2)
- Psen1 (presenilin 1)
- Rin3 (Ras and Rab interactor 3)
- Rnf6 (ring finger protein 6)
- Robo3 (roundabout guidance receptor 3)
- Septin4 (septin 4)
- Setx (senataxin)
- Slc38a1 (solute carrier family 38, member 1)
- Slc6a3 (solute carrier family 6 member 3)
- Snca (synuclein alpha)
- Stx1a (syntaxin 1A)
- Syap1 (synapse associated protein 1)
- Tmem108 (transmembrane protein 108)
- Wdr47 (WD repeat domain 47)
- Zpr1 (ZPR1 zinc finger)

Genes annotated directly: located in, IEA (75):
Gpm6a, Lrfn3, Htr2a, Trpm1, Bcar1, Mink1, Igsf9b, Btbd8, Il1rapl1, Flrt3, Slc38a8, Pals1, Dlg4, Kif21a, Adam10, Ptprn, Fam168b, Agbl4, Nmnat2, Stmn2, Prrt2, Kcnk4, Mast1, Opn4, Robo2,
Gripap1, Atat1, Amigo1, Septin11, Klhl20, Slc4a10, Abr, C9orf72, Tenm3, Wdfy3, Rtn4r, Ppfia2, Kif21b, Trim46, Atl1, Smn1, Agtpbp1, Fzd5, Vsig10, Sarm1, Madd, Terf2, Scn2b, Kcnc3, Bcr,
Dgki, Atp6ap2, Necab2, Tanc2, Atp1a1, Atg16l1, Avil, Hap1, Stmn4, Rogdi, Chl1, Klhl24, Scn1b, Dlg2, Nav2, Clcn2, Stmn3, Fkbp4, Septin8, Ldc1, Gldn, Ophn1, Cfl1, N4bp3, Kcnc1

Genes annotated directly: located in, ISS; IEA; ISO (19):
- Adcy8 (adenylate cyclase 8)
- Alcam (activated leukocyte cell adhesion molecule)
- Aldh1a1 (aldehyde dehydrogenase 1 family, member A1)
- Azin2 (antizyme inhibitor 2)
- Bin1 (bridging integrator 1)
- Cdh2 (cadherin 2)
- Cpt1c (carnitine palmitoyltransferase 1c)
- Dsp (desmoplakin)
- Fgf13 (fibroblast growth factor 13)
- Gars1 (glycyl-tRNA synthetase 1)
- Ghrl (ghrelin and obestatin prepropeptide)
- Jup (junction plakoglobin)
- Lrp2 (LDL receptor related protein 2)
- Mme (membrane metallo-endopeptidase)
- Olfm1 (olfactomedin 1)
- Shtn1 (shootin 1)
- Slc38a7 (solute carrier family 38, member 7)
- Spast (spastin)
- Unc5c (unc-5 netrin receptor C)

Genes annotated directly: located in, ISO (67):
- Acadm (acyl-CoA dehydrogenase medium chain)
- Adam22 (ADAM metallopeptidase domain 22)
- Apc (APC regulator of WNT signaling pathway)
- Bag2 (BAG cochaperone 2)
- C4a (complement C4A (Rodgers blood group))
- C4b (complement C4B)
- Cadm1 (cell adhesion molecule 1)
- Ccsap (centriole, cilia and spindle-associated protein)
- Cd2ap (CD2-associated protein)
- Cdh1 (cadherin 1)
- Cdh9 (cadherin 9)
- Chat (choline O-acetyltransferase)
- Cldn11 (claudin 11)
- Cntnap2 (contactin associated protein 2)
- Cobl (cordon-bleu WH2 repeat protein)
- Cpne6 (copine 6)
- Cyp17a1 (cytochrome P450, family 17, subfamily a, polypeptide 1)
- Dip2b (Dip2 acetate--CoA ligase B)
- Dpysl2 (dihydropyrimidinase-like 2)
- Dyrk1a (dual specificity tyrosine phosphorylation regulated kinase 1A)
- Elfn1 (extracellular leucine-rich repeat and fibronectin type III domain containing 1)
- Gabra2 (gamma-aminobutyric acid type A receptor subunit alpha 2)
- Gabrg2 (gamma-aminobutyric acid type A receptor subunit gamma 2)
- Gad1 (glutamate decarboxylase 1)
- Gad2 (glutamate decarboxylase 2)
- Gdpd5 (glycerophosphodiester phosphodiesterase domain containing 5)
- Homer1 (homer scaffold protein 1)
- Igsf8 (immunoglobulin superfamily, member 8)
- Kcna6 (potassium voltage-gated channel subfamily A member 6)
- Kif13b (kinesin family member 13B)
- Kirrel3 (kirre like nephrin family adhesion molecule 3)
- Lrrtm1 (leucine rich repeat transmembrane neuronal 1)
- Map3k12 (mitogen activated protein kinase kinase kinase 12)
- Mgll (monoglyceride lipase)
- Mir133b (microRNA 133b)
- Mir18a (microRNA 18a)
- Myc (MYC proto-oncogene, bHLH transcription factor)
- Myh10 (myosin heavy chain 10)
- Myo1d (myosin ID)
- Myo6 (myosin VI)
- Ncam1 (neural cell adhesion molecule 1)
- Ncs1 (neuronal calcium sensor 1)
- Nin (ninein)
- Nrg1 (neuregulin 1)
- Ntng2 (netrin G2)
- P2rx3 (purinergic receptor P2X 3)
- Pde2a (phosphodiesterase 2A)
- Prkca (protein kinase C, alpha)
- Ptprk (protein tyrosine phosphatase, receptor type, K)
- Pvalb (parvalbumin)
- Rtn4 (reticulon 4)
- Septin14 (septin 14)
- Slc12a6 (solute carrier family 12, member 6)
- Slc1a2 (solute carrier family 1 member 2)
- Sncg (synuclein, gamma)
- Stx1b (syntaxin 1B)
- Tac1 (tachykinin, precursor 1)
- Taok2 (TAO kinase 2)
- Tnk2 (tyrosine kinase, non-receptor, 2)
- Trpv2 (transient receptor potential cation channel, subfamily V, member 2)
- Tubb4a (tubulin, beta 4A class IVa)
- Tubb4b (tubulin, beta 4B class IVb)
- Tubb5 (tubulin, beta 5 class I)
- Tubb6 (tubulin, beta 6 class V)
- Uchl1 (ubiquitin C-terminal hydrolase L1)
- Uhmk1 (U2AF homology motif kinase 1)
- Unc13a (unc-13 homolog A)

Genes annotated directly: is active in, IBA | located in, ISO (11):
Boc, Bsn, Cd200, Cntn2, Hcn4, Kcna3, Nrp2, Scn1a, Slc6a1, Ssna1, Syt2

Genes annotated directly: is active in, IBA (36):
- Actbl2 (actin, beta-like 2)
- Actg1 (actin, gamma 1)
- Actg1l1 (actin, gamma 1 like 1)
- Bsg (basigin)
- Camk2b (calcium/calmodulin-dependent protein kinase II beta)
- Camk2d (calcium/calmodulin-dependent protein kinase II delta)
- Camk2g (calcium/calmodulin-dependent protein kinase II gamma)
- Cd200l1 (CD200 molecule like 1)
- Cntn1 (contactin 1)
- Cntn4 (contactin 4)
- Cntn5 (contactin 5)
- Dctn1 (dynactin subunit 1)
- Dscaml1 (DS cell adhesion molecule-like 1)
- Emb (embigin)
- Fez2 (fasciculation and elongation protein zeta 2)
- Gsk3a (glycogen synthase kinase 3 alpha)
- Hmcn1 (hemicentin 1)
- Hspg2 (heparan sulfate proteoglycan 2)
- Insr (insulin receptor)
- Insrr (insulin receptor-related receptor)
- Kif1b (kinesin family member 1B)
- Kif1c (kinesin family member 1C)
- LOC102552318 (actin-like)
- Map2 (microtubule-associated protein 2)
- Myot (myotilin)
- Nexn (nexilin (F actin binding protein))
- Nptn (neuroplastin)
- Ntrk3 (neurotrophic receptor tyrosine kinase 3)
- Scn4a (sodium voltage-gated channel alpha subunit 4)
- Scn5a (sodium voltage-gated channel alpha subunit 5)
- Slc6a2 (solute carrier family 6 member 2)
- Syt13 (synaptotagmin 13)
- Syt5 (synaptotagmin 5)
- Syt7 (synaptotagmin 7)
- Syt8 (synaptotagmin 8)
- Unc80 (unc-80 subunit of NALCN channel complex)

Genes annotated directly: is active in, ISO (4):
- Cfh (complement factor H)
- Plec (plectin)
- Mdga1 (MAM domain containing glycosylphosphatidylinositol anchor 1)
- Bmpr2 (bone morphogenetic protein receptor type 2)

Genes annotated directly: located in, ISS; ISO (4):
Tgfb2, Prss12, Dab2ip, Zfyve27

Shown not to apply (3):
- Cadm2 : located in, IDA PMID:17724124
- Jam2 (junctional adhesion molecule 2): located in, ISO
- Ncdn (neurochondrin): located in, IDA PMID:10521593
